Organism: Drosophila melanogaster
Source: Alliance of Genome Resources disease annotations
Evidence codes: IEA electronic annotation

Associated genes (1):
- Ho (Heme oxygenase): marker via orthology, IEA based on HMOX1 (Hsa)

Disease: berylliosis
A pneumoconiosis that involves allergic response located in lungs caused by inhalation of beryllium compounds.
Identifier: DOID:10322
Synonyms: beryllioses; beryllium disease; beryllium poisoning
Parent terms: is a respiratory allergy; is a pneumoconiosis
